# nystagmus 6, congenital, X-linked

Organism: Homo sapiens
Source: GenCC gene-disease validity submissions

Genes (1):
- GPR143 (G protein-coupled receptor 143): strong (x-linked, Labcorp Genetics (formerly Invitae)) PMID:18523664 PMID:18978956

Identifier: MONDO:0010435
